RSC8
Saccharomyces cerevisiae, YeastEnrichr library PPI Hubs BioGRID 2018

Set type: interaction partners of the named gene

Genes (84):
- ABF2 (DNA-binding protein ABF2)
- ARP7 (Arp7p)
- ARP9 (Arp9p)
- ASF1 (nucleosome assembly factor ASF1)
- CLA4 (serine/threonine protein kinase CLA4)
- CMR1 (Cmr1p)
- CSE4 (centromeric DNA-binding histone H3-like protein CSE4)
- DSN1 (MIND complex subunit DSN1)
- EDE1 (Ede1p)
- EPL1 (Epl1p)
- ESA1 (NuA4 histone acetyltransferase complex catalytic subunit ESA1)
- GCN5 (histone acetyltransferase GCN5)
- GIS2 (mRNA-binding translational activator GIS2)
- HHF1 (histone H4)
- HHF2 (histone H4)
- HHT1 (histone H3)
- HHT2 (histone H3)
- HMO1 (Hmo1p)
- HPC2 (Hpc2p)
- HSC82 (Hsp90 family chaperone HSC82)
- HSP104 (chaperone ATPase HSP104)
- HTL1 (Htl1p)
- IOC3 (Ioc3p)
- ISW1 (chromatin-remodeling ATPase ISW1)
- KAP95 (karyopherin beta)
- MED7 (mediator complex subunit MED7)
- MMS22 (Mms22p)
- MOT1 (DNA-binding ATPase)
- MPT5 (Mpt5p)
- MRS2 (Mrs2p)
- MSH2 (mismatch repair ATPase MSH2)
- MSH6 (mismatch repair ATPase MSH6)
- NAB2 (mRNA-binding protein NAB2)
- NFI1 (SUMO ligase NFI1)
- NHP10 (Nhp10p)
- NHP6B (high-mobility group nucleosome-binding protein)
- NPL6 (Npl6p)
- ORC1 (origin recognition complex subunit 1)
- PAT1 (deadenylation-dependent mRNA-decapping factor PAT1)
- RET1 (DNA-directed RNA polymerase III core subunit RET1)
- RFA1 (replication factor A subunit protein RFA1)
- RFA2 (Rfa2p)
- RFX1 (Rfx1p)
- RPC34 (DNA-directed RNA polymerase III subunit C34)
- RPC82 (DNA-directed RNA polymerase III subunit C82)
- RPN11 (proteasome regulatory particle lid subunit RPN11)
- RPO31 (DNA-directed RNA polymerase III core subunit RPO31)
- RPP0 (60S ribosomal protein uL10 RPP0)
- RSC1 (RSC subunit protein RSC1)
- RSC2 (Rsc2p)
- RSC3 (Rsc3p)
- RSC30 (Rsc30p)
- RSC4 (Rsc4p)
- RSC58 (Rsc58p)
- RSC6 (Rsc6p)
- RSC8 (Rsc8p)
- RSC9 (Rsc9p)
- RTT102 (Rtt102p)
- RTT106 (Rtt106p)
- RVB2 (RuvB family ATP-dependent DNA helicase reptin)
- SBP1 (Sbp1p)
- SFH1 (Sfh1p)
- SGF29 (Sgf29p)
- SGF73 (deubiquitination module subunit SGF73)
- SIN3 (transcriptional regulator SIN3)
- SIZ1 (SUMO ligase SIZ1)
- SNF2 (SWI/SNF catalytic subunit SNF2)
- SPT10 (Spt10p)
- SPT15 (TATA-binding protein)
- SPT16 (chromatin-remodeling protein SPT16)
- SPT21 (Spt21p)
- SRB4 (Srb4p)
- SRM1 (Ran guanyl-nucleotide exchange factor)
- SRO9 (Sro9p)
- SSA1 (Hsp70 family ATPase SSA1)
- SSB1 (Hsp70 family ATPase SSB1)
- SSE1 (adenyl-nucleotide exchange factor SSE1)
- STE20 (mitogen-activated protein kinase kinase kinase kinase STE20)
- STH1 (RSC chromatin remodeling complex ATPase subunit STH1)
- TAF5 (chromatin modification protein)
- TAF9 (chromatin modification protein)
- UBC
- YNG1 (Yng1p)
- YTA7 (chromatin segregase YTA7)
